Transcription factor: PEG3 (paternally expressed 3)
Species: Homo sapiens
Database: ChEA3 tissue library, ovary
Content: genes co-expressed with the factor in samples of this tissue

Co-expressed genes (300):
GATA4, PRKAR2B, GREB1, MAP3K5, PWWP3B, GASK1B, TAB3, SMARCA1, APPL2, SLC46A3, MGARP, CCDC69, SLC47A1, KLHL4, DHCR24, FLRT2, ZEB2, DPYSL3, INHA, RTL9, RP11-1113L8.2, CUL4B, SPHKAP, NR5A2, ZFAND5,
HSD3B2, ALDH3A2, RHOU, SLC6A6, TCAF1, KIF13B, GATA6, HSD11B1, LCN9, FKBP5, RP11-815D16.1, RGL1, SORBS2, TMX4, ACSL4, THBS4, ST3GAL4, ZNF189, RPL17P46, PRKX, ITPR1, PTGS2, ALAD, PCNX1, PORCN,
MBOAT4, USP13, MFSD6, IL6ST, ATP1A1, GLDN, CPM, DCAF12L2, WIPF3, CMAS, TMEM229A, ELK1, PXYLP1, TNFSF11, CYP11A1, STAR, FHOD3, ACSS3, OCRL, NT5C1A, TMEM200A, HPCAL4, NOBOX, SIMC1, CHST3,
HSD3BP1, HS2ST1, CCKBR, ABCA8, FOXO1, BMP3, CITED1, PLP1, AC013461.1, UGP2, TMEM150C, C2CD2, CTB-50E14.5, SETDB2, JCAD, ARHGAP20, GREB1L, BNIP3L, CSGALNACT1, PKP2, PLA2G4A, RP11-12D5.2, SCARB1, RP5-1055C14.6, ECE1,
HSPG2, RP11-809N8.5, CYP51A1P2, ELOVL5, TECRL, ELAPOR2, ADAMTS9, CYP19A1, CD99, RAPGEF4, ZNF275, FOS, AMOTL1, NPY2R, MRO, GAPDHP74, TMEM37, NPTX2, RAB11FIP3, CDC14B, NSG1, AADAC, TGM4, FNDC4, MBNL3,
BBS12, GPC6, ACP3, PCSK6, RDX, CST2, LRAT, IRAK3, CSDC2, RUNX2, SCD, WNK3, SRPX, SOCS5, LINGO2, KIAA1958, HDC, ADORA2BP1, RNF14, NUDT16, MSMO1, PDE7B, RP11-364B14.3, AOC3, SEMA3A,
C3orf36, HIF1A, CYP2AB1P, TMEM229B, NEK7, PHF10, SCML2P2, CYP51A1, STOM, RAB20, LPL, ADPRH, GSTA4, GRB14, SFRP5, AASS, ENTPD6, PPM1L, SIGLEC11, PSD3, VCF1, NREP, C7, CRISPLD2, ARHGAP18,
NDFIP1, WDR44, UBR3, SLCO2A1, SERINC3, PRRG1, AQP2, NTS, PCGF5, PROK1, MRAP, SDK1, PRKCH, GNS, RP11-764I5.1, FUT4, SUN2, KCTD8, TMEM164, AC110754.3, HMGCR, MCL1, TCAF2P1, ME2, TRPC3,
LHCGR, HSD17B1, ARHGEF6, MMD, FLVCR2, RP11-446H18.1, MERTK, C1orf141, NKAIN1, MYO1B, ACAN, RHOBTB1, SMC6, PTPRN, GRAMD1B, SERINC1, NCOA1, PPP1R15B, HS3ST1, FGFBP2, JUN, RP11-3B12.4, WASF1, WI2-1896O14.1, SLC7A4,
MCC, MORF4L2, PTPRG, HSD3BP2, NPY5R, PTGES, CTC-459F4.8, MTCO1P39, RP11-155G14.5, ARHGAP6, ESYT2, KCNT2, RP1-229K20.5, SMIM3, LRRC8A, ITPRID2, CITED2, PRKCA, NPR3, LCT, KL, FOSB, ANKRD22, PTPN21, PDE8B,
FAM117B, MTATP6P11, ATRNL1, ZNF641, TEF, HSPB3, ARMCX3, EGR1, CHST7, SAMHD1, PDCD4, TCAF1P1, CCDC85A, MAN1A1, RHBDD2, NELL2, JADE1, C1QTNF1, NR5A1, RASD1, FDX1, HMGCS1, SERPINE2, SNRPGP14, ACSM3,
PLEKHH1, LAMA2, PGAP1, SSX2IP, MDFIC, SRPX2, PWWP2A, C11orf96, SLC16A9, RP1-27C22.1, UBE2FP1, LRRC8C, PJA2, SCTR, RP11-217F16.1, RP11-498D10.8, PARM1, PAM, TBL1X, KLF6, ACE2, RHOB, ARHGAP42, TOX2, TBC1D9B
